microRNA set: Bio-Oss
Species: Homo sapiens
Database: miEAA, SM2miR mature

microRNAs (13):
hsa-let-7c-5p, hsa-miR-188-5p, hsa-miR-191-5p, hsa-miR-193b-3p, hsa-miR-214-3p, hsa-miR-23a-3p, hsa-miR-24-3p, hsa-miR-27a-3p, hsa-miR-320a-3p, hsa-miR-377-3p, hsa-miR-423-3p, hsa-miR-492, hsa-miR-494-3p
